Relations of Homo sapiens RNF113B in curated interaction databases, through Pathway Commons

RNF113B interacts with GIT1 (BioGRID) [PMID 32460013]; H1-4 (IntAct/BioGRID) [PMID 30021884]; PRPF19 (BioGRID) [PMID 26344197]; RNF113A (BioGRID) [PMID 32460013]; UBE2H (IntAct/BioGRID) [PMID 19549727]; UBE2L3 (IntAct/BioGRID) [PMID 19549727]; UBE2R2 (IntAct/BioGRID) [PMID 19549727]; UBE2U (BioGRID) [PMID 19690564].